# CCDC169-SOHLH2 (CCDC169-SOHLH2 readthrough)

Organism: Homo sapiens
Source: ChEA3 tissue library, adipose
Content: genes co-expressed with the factor in samples of this tissue

Co-expressed genes (300):
RP11-278L15.6, FDXR, TRPM1, PKD2L1, LARS2, UGT1A4, RP5-994D16.12, VANGL1, MRPL30, XPNPEP1, RPP40, MTFP1, POLR1E, RP11-108O10.8, RP11-463D19.2, ALDH3B2, KLHL10, GRPEL1, WDR3, AOC2, KCNK7, RRP9, CTD-2184D3.1, SLC2A6, APRT,
PAX3, ALDH1B1, STAR, PDSS1, ESPNL, ACSF2, OLAH, C1QBP, ABCC11, CLPB, YARS2, RP11-573D15.1, RAP1GDS1, HOXB6, OXSM, CTC-260F20.3, DDX49, ATP5PB, DNAI3, ACY1, TALDO1, RP11-234B24.6, EARS2, PANK1, HSPA8P8,
MPC2, ITIH1, VAX2, CCDC134, NHLRC1, COA4, BOLA2, FAM86GP, EBP, SHBG, C1orf53, STK32C, POLD2, RTL9, VPS37D, PCCB, PNPO, FNDC11, MRPS16, PYCR3, GCAT, CITED1, HACD1, ZNF3, PMS2P7,
RP5-862K6.4, RPS2P32, RPS19, SLC25A22, NME1, VDAC2, RP4-765C7.2, NUDT4B, NUDT4P2, GAS2L2, RAC3, NSDHL, CAPN5, UFSP1, CTD-2550O8.7, RP11-500M8.7, ATP5F1AP2, COX10, DDX28, CIAPIN1, ATP10A, NR1H3, ACAT2, FRMD8, STARD7,
LRRN4CL, UROS, PCYT2, RXRG, RP11-1012A1.4, AQP11, AIMP2, EI24, RP11-983G14.3, MRPL37, TOMM5, PINX1, EEF1A1P22, PRORP, MRPS27, HTATSF1P2, TIMM8B, AK4P1, FAM151A, SLC7A5P2, HSPA8P9, TP53I3, PRPH2, SLC9A6, MMAB,
MRPL30P1, TIMM22, SPHK2, ADGRF3, HYAL3, AFG3L2, PHB1, TRIM35, NCR3LG1, MIEF1, AL021546.6, RTN4IP1, ESRRA, RPS3AP5, TRIAP1, TRIM61, RP11-80H5.5, MRM3, EXOSC4, RP11-261C10.8, KLHL18, RPS3AP47, CCDC167, DNAJA3, FASTKD4,
CLTCL1, GJD3, FAHD1, SLC25A1, RPS18P12, ZDHHC9, GBE1, RPS8P10, FERMT1, COQ2, RP11-475E11.9, TIMM13, H2AC10P, DPCD, RP11-889L3.4, FASTKD5, AC007325.4, RP1, RP11-231P20.6, MARS2, HPS6, C5orf63, PRSS50, UQCRH, CDKN1A,
ALAS1, DOLK, FARS2, ZBTB42, STK39, LGALS12, ACLY, AC004556.1, RP11-613M10.8, SIL1, ISOC2, TLCD1, TMEM53, PLCXD1, DIABLO, FAM86JP, AP3B2, AL513412.1, CINP, UQCRFS1P1, ABCF2, JMJD4, MRPS12, IZUMO4, BZW1P2,
FNDC4, TMEM101, AEN, GTPBP8, RBMXL1, RP11-771F20.1, IFI27L1, ABHD14A-ACY1, PARS2, RPUSD2, LEKR1, ITPA, EEF1GP1, RP11-134F2.7, ULBP3, TTLL12, RPS5, SCAMP5, ARMC6, MRPL44, CTA-351J1.1, DEAF1, EIPR1, ZNF837, ARIH2OS,
AGT, HOMEZ, FCRLB, TIMM44, C1orf50, ATPAF2, EIF4A1P4, RPP25L, SYN2, TFB2M, CDH22, GUSBP5, GFM2, NLE1, CCT7, COA7, RPS3AP49, FBXO10, APEH, CTD-3138B18.4, MAP6D1, DDX31, CCT3, LRBA, ECE2,
TWF2, ALKBH1, PRELID1P1, ZNF485, RP11-49K24.6, SLC25A13, GAMT, ST6GALNAC4, APOC1P1, SHC1, ZNF132, ERCC8, CHAD, PDSS2, HARBI1, VPS25, SNAP47, LSM4, SUGCT, AC009245.3, SARS2, TRUB2, POLH, UQCC3, HSP90AB2P,
NAIF1, LETM1, RPL39P5, ASCC3, PIERCE1, DDIT4L, HADHA, NOA1, AHCY, NCLN, RP11-697E2.6, SLC25A15, RPL26L1, RPS4XP22, ATP5F1EP2, MCRIP2, MRPS10, CTD-2073O6.1, TP53RK, TRAP1, RP11-104G3.7, QRICH2, RP11-589F5.4, TTI1, RPL32P29
